Organism: Homo sapiens
Source: ChEA3 tissue library, ovary
Content: genes co-expressed with the factor in samples of this tissue

Co-expressed genes (300):
CTSLP2, KYNUP2, OR1D3P, RP11-195C7.2, AC097463.1, RPS20P5, HNRNPA1P59, RP11-46P12.1, OR8B8, AGGF1P5, FBXO43, TEKT4, AC097533.1, CSNK1A1L, SAPCD2P2, YWHAZP2, HLA-DPA3, PARP1P1, OTX1, EIF2S3B, CTC-421K24.1, NUDT6, RP11-632K21.7, RP11-428F18.2, POC1B-GALNT4,
RP11-65B23.3, ASNSP6, RP4-799P18.5, RP11-366M4.14, UNK, CNGA3, CTD-2518G19.1, ZFAND2B, TMEM132C, DNAJB8, ERP29P1, RPL10P5, RP11-1012A1.7, FAF2, ATP1B2, PHETA2, HMGB1P38, TRAV1-2, ODCP, RP11-115M14.1, LIMK2, RP11-472E5.3, PAGE4, MARK2P4, FAXC,
AC011515.2, ZNF200, EDNRA, RNF2, CICP23, STRIP1, CTD-2345M20.2, RBM22P12, BX004987.1, PRB4, ASS1P7, VPS53, ADIPOR1P1, POLR1B, RP11-325K19.2, TPRX1, OR8G7P, CDC37P1, RPEL1, ARID3A, TATDN3, RUMY1, PIP5K1C, FER1L4, LARS2,
PES1, YEATS2, COA8, ST13P18, LETMD1, ASCL4, DROSHA, OR2T35, MRPL50P1, VDAC1P11, APBB3, RP11-290H9.2, GAPDHP76, OR2G2, L34079.2, ZNF850, OR56B3P, AP2A1, SLC68A1, CDH5, CYP2A7P1, TBC1D3P4, MTND5P9, FAM231C, ACSF2,
OR7E5P, SLITRK3, TRIM39-RPP21, CTB-179I1.1, MTND5P13, AC073869.2, RP11-507K13.4, RP11-228G3.1, HNRNPA1P45, RP11-505K9.3, DEFA5, RPL12P3, ACTR3BP3, RP11-459D20.1, VN1R38P, RNF2P1, RBPJP6, LMO7DN, SLC25A18P1, ZNF14, ZNF470, CCDC169-SOHLH2, ATP5F1AP8, RP11-701I24.1, TRBV7-6,
AHSP, RP11-313H3.1, MTCO3P43, FAM231A, RPL29P7, NAT16, CDC16, NEDD8-MDP1, MROH7-TTC4, OR5BC1P, RP11-81A1.8, SPATS2, SPRN, RP11-274B18.3, NPL, RP11-25H11.1, RPL32P33, AC074367.1, DHX35, POLR3DP1, LOC102723475, OR6U2P, NDUFA5P12, MRPL22P1, FBXO39,
AF238378.7, RP11-344E13.1, MAGEA7P, PDCD5P1, HCN3, GATB, OR8B10P, BCAS3, HMGN2P17, TRAPPC2P2, LAIR2, PCDHGB7, ZDHHC13, HMGB1P37, SMKR1, RAP1GAP, FOXE3, HBE1, TMEM167B, RP11-696L21.2, IGHV3-20, LINC02210, P2RY4, RP11-289A15.1, PAAF1,
RP11-533K11.1, DTHD1, CDH19, ATE1, RP1-136J15.5, RPL7P39, OR9G1, RP11-355K23B.1, GAS2L2, AC007238.1, RP11-180P8.4, RP11-640N20.8, POLR2J2, SEMA6C, GAPDHP61, DPP10, CHM, RP1-152L7.8, BCR, RP11-641C17.2, TM2D3, KIF1A, SETMAR, ABTB3, KIAA0319,
POGZ, CTD-2649C14.1, PTH, RP11-368N21.1, NEIL1, ZNF112, RPL23P10, LDB3, OTUD7B, ZFPM2, CASP9, SNX18P10, RP5-1057J7.1, GDI2P2, MTATP6P26, ZNF486, DENND10P1, MED15, RPL23AP23, THA1P, KRTAP13-2, SNRNP35, SEC61A2, RP11-815I22.1, CTD-2319I12.10,
RP11-19G24.2, R3HDM2P1, UPF3AP1, ATG7, PSMD13, BDP1, OR5AW1P, CTB-95D12.1, PLEKHH2, TEX35, SLC6A17, GCC2, CLDN19, OR4S1, CTD-3131K8.1, OR8G1, OR2B2, AC007256.5, GGTLC4P, NAV1, IGHV2OR16-5, GIPC3, RP11-126O22.10, CBLN3, ALMS1,
ZNF345, RP11-16E18.1, ZNF346, KATNIP, ZDHHC16, VPS41, EXOC6, COX11P1, PTGER3, GIMAP1, RP11-632C17__A.1, C9orf50, RNF113A, RAB42P1, POTEE, XPO7, RP11-345F18.1, DYRK1A, SNX18P12, RNF112, ALAS2, CDK5RAP1, DDX20, CDK11A, RP11-231N9.1,
EGFL8, ACTR1A, TMF1, MTND3P1, FIP1L1, KLF2P1, RP11-281O15.5, RP11-439L8.2, STK25P1, EEF1DP4, RP11-438E8.2, SLC25A38P1, LINS1, LYPD4, RP5-1050K3.3, GOLGA2P11, AC090954.5, DHRS12, POTEF, TXNRD2, FAR2P1, MTCYBP29, SULT6B1, WFDC1, TBC1D29P

Transcription factor: TFDP3 (transcription factor Dp family member 3)
